Organism: Mus musculus
Source: Mouse Genome Informatics, Mammalian Phenotype annotations of single-gene genotypes

Genes whose perturbation gives this phenotype (12):
- Brca1 (breast cancer 1, early onset): Brca1<tm1Cxd>/Brca1<tm1Cxd> PMID:9872327
- Bub1b (BUB1B, mitotic checkpoint serine/threonine kinase): Bub1b<tm3.1Jvd>/Bub1b<+> PMID:31738183; Bub1b<tm2.1Jvd>/Bub1b<+> PMID:31738183
- Cdkn1a (cyclin dependent kinase inhibitor 1A): Cdkn1a<tm1Led>/Cdkn1a<tm1Led> PMID:10508513
- Gadd45a (growth arrest and DNA-damage-inducible 45 alpha): Gadd45a<tm1Ajf>/Gadd45a<tm1Ajf> PMID:10508513
- Hdac8 (histone deacetylase 8): Hdac8<tm1.2Eno>/Y PMID:32800293
- Hells (helicase, lymphoid specific): Hells<tm1Rarc>/Hells<tm1Rarc> PMID:15105378
- Mad1l1 (MAD1 mitotic arrest deficient 1-like 1): Mad1l1<tm1.1Ktj>/Mad1l1<+> PMID:17210695
- Mad2l1 (MAD2 mitotic arrest deficient-like 1): Mad2l1<tm1Sorg>/Mad2l1<+> PMID:17210695
- Nipbl (NIPBL cohesin loading factor): Nipbl<Gt(RRS564)Byg>/Nipbl<+> PMID:32800293
- Spi1 (Spi-1 proto-oncogene): Spi1<tm1.3Dgt>/Spi1<tm1.3Dgt> PMID:15146183
- Trp53 (transformation related protein 53): Trp53<tm1Brd>/Trp53<tm1Brd> PMID:10508513; Trp53<tm5Tyj>/Trp53<tm5Tyj> PMID:17251932
- Trp73 (transformation related protein 73): Trp73<tm1Mak>/Trp73<tm1Mak> PMID:18805989

Further genes annotated to more specific terms (64):
- Anp32b (acidic nuclear phosphoprotein 32 family member B)
- Apc (APC, WNT signaling pathway regulator)
- Atad5 (ATPase family, AAA domain containing 5)
- Aurka (aurora kinase A)
- Aurkb (aurora kinase B)
- Btrc (beta-transducin repeat containing protein)
- Bub1 (BUB1, mitotic checkpoint serine/threonine kinase)
- Bub3 (BUB3 mitotic checkpoint protein)
- Ccp110 (centriolar coiled coil protein 110)
- Cdc20 (cell division cycle 20)
- Cdc25a (cell division cycle 25A)
- Cenpa (centromere protein A)
- Cep135 (centrosomal protein 135)
- Cep57 (centrosomal protein 57)
- Cep63 (centrosomal protein 63)
- Chek2 (checkpoint kinase 2)
- Col1a1 (collagen, type I, alpha 1)
- Ddx11 (DEAD/H box helicase 11)
- Dido1 (death inducer-obliterator 1)
- Dna2 (DNA replication helicase/nuclease 2)
- Dot1l (DOT1 like histone lysine methyltransferase)
- Ercc1 (excision repair cross-complementing rodent repair deficiency, complementation group 1)
- Ercc6l (excision repair cross-complementing rodent repair deficiency complementation group 6 like)
- Fan1 (FANCD2/FANCI-associated nuclease 1)
- Fancf (Fanconi anemia, complementation group F)
- Fen1 (flap structure specific endonuclease 1)
- Fus (fused in sarcoma)
- Gata1 (GATA binding protein 1)
- H3f3b (H3.3 histone B)
- Hormad1 (HORMA domain containing 1)
- Katnb1 (katanin p80 (WD40-containing) subunit B 1)
- Klf14 (Kruppel-like transcription factor 14)
- Lats2 (large tumor suppressor 2)
- Lmna (lamin A)
- Mad2l1bp (MAD2L1 binding protein)
- Map9 (microtubule-associated protein 9)
- Mbd1 (methyl-CpG binding domain protein 1)
- Mcm8 (minichromosome maintenance 8 homologous recombination repair factor)
- Mcm9 (minichromosome maintenance 9 homologous recombination repair factor)
- Nek7 (NIMA (never in mitosis gene a)-related expressed kinase 7)
- Oga (O-GlcNAcase)
- Pds5b (PDS5 cohesin associated factor B)
- Pelo (pelota mRNA surveillance and ribosome rescue factor)
- Plk1 (polo like kinase 1)
- Plk3 (polo like kinase 3)
- Ptpn11 (protein tyrosine phosphatase, non-receptor type 11)
- Rae1 (ribonucleic acid export 1)
- Ranbp2 (RAN binding protein 2)
- Rb1 (RB transcriptional corepressor 1)
- Recql (RecQ protein-like)
- Sgo1 (shugoshin 1)
- Sirt1 (sirtuin 1)
- Sirt2 (sirtuin 2)
- Spast (spastin)
- Stag1 (STAG1 cohesin complex component)
- Tert (telomerase reverse transcriptase)
- Tm9sf5 (transmembrane 9 superfamily member 5)
- Top3b (topoisomerase (DNA) III beta)
- Topors (topoisomerase I binding, arginine/serine-rich)
- Tpx2 (TPX2, microtubule-associated)
- Trim24 (tripartite motif-containing 24)
- Trp53bp1 (transformation related protein 53 binding protein 1)
- Trp63 (transformation related protein 63)
- Usp44 (ubiquitin specific peptidase 44)

Phenotype: abnormal chromosome number
chromosome count is other than the expected diploid chromosome number
Identifier: MP:0004023
Parent terms: is a abnormal chromosome morphology
Child terms with annotated genes: aneuploidy (53); polyploidy (26)
